Receptors and Adaptor Proteins Activated in Cancer
Homo sapiens, Enrichr library Elsevier Pathway Collection

Set type: genes taking part in a curated pathway
Resource: http://www.transgene.ru/disease-pathways/

Genes (125):
- LYN (LYN proto-oncogene, Src family tyrosine kinase)
- GRB10 (growth factor receptor bound protein 10)
- GAB1 (GRB2 associated binding protein 1)
- FGF8 (fibroblast growth factor 8)
- PTN (pleiotrophin)
- EFNB2 (ephrin B2)
- EFNA2 (ephrin A2)
- JAK3 (Janus kinase 3)
- STAT5A (signal transducer and activator of transcription 5A)
- IGF1R (insulin like growth factor 1 receptor)
- PLCG1 (phospholipase C gamma 1)
- PDGFRA (platelet derived growth factor receptor alpha)
- FGF6 (fibroblast growth factor 6)
- FGFR4 (fibroblast growth factor receptor 4)
- MERTK (MER proto-oncogene, tyrosine kinase)
- KITLG (KIT ligand)
- NTRK3 (neurotrophic receptor tyrosine kinase 3)
- AXL (AXL receptor tyrosine kinase)
- FLT3LG (fms related receptor tyrosine kinase 3 ligand)
- ROS1 (ROS proto-oncogene 1, receptor tyrosine kinase)
- FLT3 (fms related receptor tyrosine kinase 3)
- NTRK1 (neurotrophic receptor tyrosine kinase 1)
- NTRK2 (neurotrophic receptor tyrosine kinase 2)
- STAT5B (signal transducer and activator of transcription 5B)
- NGEF (neuronal guanine nucleotide exchange factor)
- EFNB1 (ephrin B1)
- EPHA8 (EPH receptor A8)
- FGF18 (fibroblast growth factor 18)
- PDGFB (platelet derived growth factor subunit B)
- FGFR2 (fibroblast growth factor receptor 2)
- PDGFD (platelet derived growth factor D)
- NTF4 (neurotrophin 4)
- ERBB2 (erb-b2 receptor tyrosine kinase 2)
- RAPGEF1 (Rap guanine nucleotide exchange factor 1)
- EPHB2 (EPH receptor B2)
- IL11RA (interleukin 11 receptor subunit alpha)
- HBEGF (heparin binding EGF like growth factor)
- PLCG2 (phospholipase C gamma 2)
- AR (androgen receptor)
- PTK2 (protein tyrosine kinase 2)
- EPHB1 (EPH receptor B1)
- PIK3CA (phosphatidylinositol-4,5-bisphosphate 3-kinase catalytic subunit alpha)
- EPHA4 (EPH receptor A4)
- TYK2 (tyrosine kinase 2)
- PLAU (plasminogen activator, urokinase)
- IGF1 (insulin like growth factor 1)
- EPHB4 (EPH receptor B4)
- NTF3 (neurotrophin 3)
- ERBB4 (erb-b2 receptor tyrosine kinase 4)
- IGF2 (insulin like growth factor 2)
- EGF (epidermal growth factor)
- CRKL (CRK like proto-oncogene, adaptor protein)
- EREG (epiregulin)
- ESR1 (estrogen receptor 1)
- GAB2 (GRB2 associated binding protein 2)
- INS (insulin)
- IRS2 (insulin receptor substrate 2)
- SRC (SRC proto-oncogene, non-receptor tyrosine kinase)
- IRS1 (insulin receptor substrate 1)
- FRS2 (fibroblast growth factor receptor substrate 2)
- STAT1 (signal transducer and activator of transcription 1)
- FYN (FYN proto-oncogene, Src family tyrosine kinase)
- BTK (Bruton tyrosine kinase)
- PTPN11 (protein tyrosine phosphatase non-receptor type 11)
- EPHA7 (EPH receptor A7)
- SHC1 (SHC adaptor protein 1)
- PROS1 (protein S)
- NCK1 (NCK adaptor protein 1)
- PDGFRB (platelet derived growth factor receptor beta)
- VAV1 (vav guanine nucleotide exchange factor 1)
- IL6ST (interleukin 6 cytokine family signal transducer)
- ALK (ALK receptor tyrosine kinase)
- PIK3R1 (phosphoinositide-3-kinase regulatory subunit 1)
- COL5A2 (collagen type V alpha 2 chain)
- SH2B1 (SH2B adaptor protein 1)
- JAK2 (Janus kinase 2)
- EPHA3 (EPH receptor A3)
- TGFA (transforming growth factor alpha)
- KIT (KIT proto-oncogene, receptor tyrosine kinase)
- MET (MET proto-oncogene, receptor tyrosine kinase)
- FGF17 (fibroblast growth factor 17)
- PLAUR (plasminogen activator, urokinase receptor)
- FGF2 (fibroblast growth factor 2)
- GRB7 (growth factor receptor bound protein 7)
- FGF7 (fibroblast growth factor 7)
- COL2A1 (collagen type II alpha 1 chain)
- IL11 (interleukin 11)
- PDGFA (platelet derived growth factor subunit A)
- PECAM1 (platelet and endothelial cell adhesion molecule 1)
- EPHA1 (EPH receptor A1)
- EGFR (epidermal growth factor receptor)
- EPHA2 (EPH receptor A2)
- RET (ret proto-oncogene)
- EFNA3 (ephrin A3)
- EFNA1 (ephrin A1)
- ERBB3 (erb-b2 receptor tyrosine kinase 3)
- STAT3 (signal transducer and activator of transcription 3)
- CD38 (CD38 molecule)
- GRB2 (growth factor receptor bound protein 2)
- PDGFC (platelet derived growth factor C)
- EPHB3 (EPH receptor B3)
- IL6 (interleukin 6)
- EFNB3 (ephrin B3)
- EPGN (epithelial mitogen)
- GAS6 (growth arrest specific 6)
- FGF1 (fibroblast growth factor 1)
- ZAP70 (zeta chain of T cell receptor associated protein kinase 70)
- HGF (hepatocyte growth factor)
- DDR2 (discoidin domain receptor tyrosine kinase 2)
- GDNF (glial cell derived neurotrophic factor)
- FGFR1 (fibroblast growth factor receptor 1)
- MDK (midkine)
- BTC (betacellulin)
- NRG1 (neuregulin 1)
- IL6R (interleukin 6 receptor)
- COL11A1 (collagen type XI alpha 1 chain)
- BDNF (brain derived neurotrophic factor)
- FGF19 (fibroblast growth factor 19)
- CRK (CRK proto-oncogene, adaptor protein)
- FGFR3 (fibroblast growth factor receptor 3)
- DDR1 (discoidin domain receptor tyrosine kinase 1)
- AREG (amphiregulin)
- JAK1 (Janus kinase 1)
- COL3A1 (collagen type III alpha 1 chain)
- SYK (spleen associated tyrosine kinase)
